Curated Gene Ontology annotations of one organism
Evidence codes: EXP inferred from experiment

L-phenylalanine dehydrogenase (NAD+) activity (molecular function, GO:0050175)
- pdh (Phenylalanine dehydrogenase): enables, EXP PMID:1880121

Organism: Thermoactinomyces intermedius
